Organism: Homo sapiens
Source: Enrichr library PFOCR Pathways 2023
Set type: genes read from a pathway figure of a published paper
Resource: https://pfocr.wikipathways.org/

Genes (23):
PIGT, DPM2, PIGV, PIGK, PIGYL, PGAP2, PGAP1, PIGL, PIGY, PGAP3, PIGH, PIGA, ACY1, PIGF, PIGB, PIGX, PIGW, PIGU, GPAA1, PIGC, PIGM, PIGG, PIGS

Gene list: PMC7254680 F1
Study: PMC7254680
